Organism: Homo sapiens
Source: ChEA3 tissue library, heart
Content: genes co-expressed with the factor in samples of this tissue

Co-expressed genes (300):
POLK, GPATCH2L, MCPH1, ZNF549, ZNF829, PUS7L, MFAP3, TTC21B, ZNF546, ZNF490, ERCC6L2, KRIT1, DTWD1, DNAI4, ZBTB1, LONP2, ACVR2A, METTL6, CEPT1, ZNF773, LRRC58, MTO1, ZNF805, BIRC6, PFN1P2,
ZNF780A, ZBTB35, EDRF1, ZNF790, STXBP5, MDM2, ZNF529, RAB11FIP2, STXBP4, TMF1, FAM227A, FAM151B, STX17, KIAA2012, ZNF283, USP8, CAPS2, UHRF2, CREB1, DHX29, GNB4, TPH2, ZNF548, MCM9, BCLAF3,
SPTY2D1, MYCBP2, CCDC171, ZNF717, DYNC1H1, TULP4, HYCC2, DMXL2, ZNF793, RP11-9J18.1, ZNF788P, ZNF674, WDR17, ZNF44, CA5B, INO80D, ZNF28, ZNF37BP, ZNF268, ZNF880, ZRANB1, EFHC1, SLC35A3, WRN, USP3,
KIF6, AGGF1, MYO9A, RDH16, ZNF225, KCNB1, RP11-226E21.4, ZNF845, ANKFY1, ERCC8, MTERF1, CECR7, HEATR3, RAD50, SCART1, TMEM260, GOLGA8R, PRR4, KAT6B, ZNF615, FAM13A, NBPF14, DFFB, RGPD8, ZNF17,
EFCAB3, PEX1, PIK3C3, SMG1P5, MIA3, KIF27, ARFGEF1, ZNF841, DIAPH2, MKLN1, RRN3P1, THUMPD3, SSTR2, SHQ1, HLA-L, DLEU1, NRIP1, CUL5, ZNF736, SLC25A53, RP11-153M7.3, HSD17B2, USP6NL, ZDHHC20, PIGB,
NRP1, TMEM33, WDR89, ZNF774, FBXO25, ATF2, CDC40, ANKRD36C, PRELID2, ZNF701, SIGLEC8, WDFY3, TANGO6, EIF2AK3, ZNF37A, RP11-252A24.2, SHLD2, IGFL4, NUGGC, SMIM8, DDHD1, HAUS2, NMNAT1, NSUN3, CEP170,
ZNF426, ZNF442, ZNF273, STX6, ZNF519, ZCCHC7, ALPK1, NBPF12, ZNF578, TTC3P1, SLC25A16, LRRC37A17P, ZSCAN20, CCDC148, SMG1P1, ZNF562, CDKL5, RORA, GUSBP9, ZNF480, ZMYM4, SRGAP1, ZNF569, KRABD5, DHX57,
NSD3, NAALADL2, IFT38, ZNF141, PHLPP2, XYLB, CSNK1A1, RP11-646I6.3, CTD-2245F17.3, RP11-308D16.2, DET1, PROX2, ZNF154, TTC5, BMS1P1, OPRD1, ZNF772, LL22NC03-80A10.6, WARS2, NOL10, TBC1D32, KRT18P31, ZNF26, MAGI2, UBE2Q2P2,
SRGAP3, DPY19L2P2, ZNF595, MORC3, CDC14A, TEX35, RIC1, NCMAP, GANC, DISC1, NOTCH2NLA, ZNF322, STK3, ZNF573, ATOSA, HYDIN, RP11-1023L17.1, EFCAB5, FANCC, TCEANC2, PRKG1, RPSAP36, KIF13B, ROCK1, SPATA17,
AKR1B15, GDAP2, SMIM31, ATAD2B, SLC25A51, MMAA, CFAP44, RSRC1, RP11-453N18.1, EML1, USH2A, FAM47E, QTMAN, GTF2IP7, ZNF527, ZNF623, ZBTB25, MAP3K2, GK5, SMAD2, ZKSCAN7, AP000347.2, HSPD1P11, CHST6, SETX,
NPHP3, GIGYF2, NBAS, MLH3, ZNF304, AC000367.1, REV3L, SUZ12P1, ZNF543, CATSPERB, CSNK1G1, NBPF1, HDAC9, HERC1, ZNF433, ITPRIPL2, ABRAXAS1, CCDC30, HTRA4, NPAP1, AL023806.1, EHBP1, ZNF568, SYNJ2BP, GSTO2,
FAR2, RP11-153I24.5, PDP2, ERVW-1, HECTD1, WDR70, DUSP18, ZNF559-ZNF177, ZNF614, CHST12, CYP2U1, FNIP1, DFFA, ZNF780B, RP11-47I22.4, PTPRG, SLC13A4, EFCAB6, LRRC37B, CTD-2554C21.2, SPECC1L-ADORA2A, PTEN, CEP152, ZNF876P, ZNF510

Transcription factor: ZNF470 (zinc finger protein 470)
